Gene set: fucosyltransferase activity (GO:0008417)
Species: Caenorhabditis elegans
Database: WormEnrichr library GO Molecular Function 2018
Set type: genes annotated to a Gene Ontology molecular function

Genes (18):
- BE10.3 (FTH domain-containing protein)
- C05E4.15 (F-box domain-containing protein)
- C07E3.8 (DUF223 domain-containing protein)
- C27D9.1 (F-box domain-containing protein)
- F10E7.1 (ATP-dependent DNA helicase)
- F53A2.11 (F-box domain-containing protein)
- F53C3.11 (FTH domain-containing protein)
- fut-1 (Alpha-(1,3)-fucosyltransferase fut-1)
- fut-3 (Alpha-(1,3)-fucosyltransferase fut-3)
- fut-4 (Fucosyltransferase)
- fut-5 (Alpha-(1,3)-fucosyltransferase fut-5)
- fut-6 (Alpha-(1,3)-fucosyltransferase fut-6)
- fut-8 (Alpha-(1,6)-fucosyltransferase)
- pad-2 (GDP-fucose protein O-fucosyltransferase 2)
- pfut-1 (GDP-fucose protein O-fucosyltransferase 1)
- pha-1 (F-box domain-containing protein;FTH domain-containing protein)
- T05A7.11 (F-box domain-containing protein)
- Y47D3A.1 (F-box C protein)
